# Inflammatory bowel disease-recurrent sinopulmonary infections syndrome ORPHA:529980

Organism: Homo sapiens
Source: Enrichr library Orphanet Augmented 2021
Set type: genes associated with a disease
Resource: http://www.orphadata.org/

Genes (101):
- AAK1 (AP2 associated kinase 1)
- ADAM32 (ADAM metallopeptidase domain 32)
- AFF4 (ALF transcription elongation factor 4)
- AGO3 (argonaute RISC catalytic component 3)
- AP000769
- ARID1B (AT-rich interaction domain 1B)
- ASH1L (ASH1 like histone lysine methyltransferase)
- ATP9B (ATPase phospholipid transporting 9B)
- ATRX (ATRX chromatin remodeler)
- ATXN2 (ataxin 2)
- ATXN3 (ataxin 3)
- BCLAF3 (BCLAF1 and THRAP3 family member 3)
- BIRC6 (baculoviral IAP repeat containing 6)
- BLOC1S6 (biogenesis of lysosomal organelles complex 1 subunit 6)
- BLTP1 (bridge-like lipid transfer protein family member 1)
- BMS1P1 (BMS1 pseudogene 1)
- BOD1L1 (biorientation of chromosomes in cell division 1 like 1)
- BPTF (bromodomain PHD finger transcription factor)
- BRAF (B-Raf proto-oncogene, serine/threonine kinase)
- BRD10 (bromodomain containing 10)
- CCDC144A (coiled-coil domain containing 144A)
- CCDC144BP (coiled-coil domain containing 144B, pseudogene)
- CDKL5 (cyclin dependent kinase like 5)
- CFAP69 (cilia and flagella associated protein 69)
- CHD2 (chromodomain helicase DNA binding protein 2)
- CHD9 (chromodomain helicase DNA binding protein 9)
- CLIP1 (CAP-Gly domain containing linker protein 1)
- DGKH (diacylglycerol kinase eta)
- EP300 (EP300 lysine acetyltransferase)
- FAM228B (family with sequence similarity 228 member B)
- FAM241A (family with sequence similarity 241 member A)
- FRK (fyn related Src family tyrosine kinase)
- FSIP2 (fibrous sheath interacting protein 2)
- GOLGB1 (golgin B1)
- HECTD4 (HECT domain E3 ubiquitin protein ligase 4)
- HELZ (helicase with zinc finger)
- HIVEP1 (HIVEP zinc finger 1)
- HOOK3 (hook microtubule tethering protein 3)
- INO80D (INO80 complex subunit D)
- INTU (inturned planar cell polarity protein)
- JMJD1C (jumonji domain containing 1C)
- KANSL1L (KAT8 regulatory NSL complex subunit 1 like)
- KIAA1328 (KIAA1328)
- KMT2A (lysine methyltransferase 2A)
- KMT2C (lysine methyltransferase 2C)
- KMT2E (lysine methyltransferase 2E (inactive))
- KPNA5 (karyopherin subunit alpha 5)
- LATS1 (large tumor suppressor kinase 1)
- LCOR (ligand dependent nuclear receptor corepressor)
- LRCH3 (leucine rich repeats and calponin homology domain containing 3)
- MACF1 (microtubule actin crosslinking factor 1)
- MBD5 (methyl-CpG binding domain protein 5)
- MIPOL1 (mirror-image polydactyly 1)
- MKLN1 (muskelin 1)
- MON2 (MON2 regulator of endosome-to-Golgi trafficking)
- MYCBP2 (MYC binding protein 2)
- MYO9A (myosin IXA)
- MYSM1 (Myb like, SWIRM and MPN domains 1)
- NEDD4 (NEDD4 E3 ubiquitin protein ligase)
- NF1 (neurofibromin 1)
- NFAT5 (nuclear factor of activated T cells 5)
- NIPBL (NIPBL cohesin loading factor)
- NKTR (natural killer cell triggering receptor)
- NPHP3 (nephrocystin 3)
- NPIPB4 (nuclear pore complex interacting protein family member B4)
- ODF2L (outer dense fiber of sperm tails 2 like)
- PEAK1 (pseudopodium enriched atypical kinase 1)
- PHC3 (polyhomeotic homolog 3)
- PRRC2C (proline rich coiled-coil 2C)
- RALGAPA1 (Ral GTPase activating protein catalytic subunit alpha 1)
- RC3H1 (ring finger and CCCH-type domains 1)
- REL (REL proto-oncogene, NF-kB subunit)
- REV3L (REV3 like, DNA directed polymerase zeta catalytic subunit)
- RICTOR (RPTOR independent companion of MTOR complex 2)
- RPAP2 (RNA polymerase II associated protein 2)
- SECISBP2L (SECIS binding protein 2 like)
- SETD2 (SET domain containing 2, histone lysine methyltransferase)
- SMG1 (SMG1 nonsense mediated mRNA decay associated PI3K related kinase)
- SMG1P1 (SMG1 pseudogene 1)
- SMG1P3 (SMG1 pseudogene 3)
- SOS1 (SOS Ras/Rac guanine nucleotide exchange factor 1)
- SZT2 (SZT2 subunit of KICSTOR complex)
- TAOK1 (TAO kinase 1)
- TBC1D8B (TBC1 domain family member 8B)
- TET2 (tet methylcytosine dioxygenase 2)
- TMEM212 (transmembrane protein 212)
- TNRC6B (trinucleotide repeat containing adaptor 6B)
- UBN2 (ubinuclein 2)
- UHRF2P1 (ubiquitin like with PHD and ring finger domains 2 pseudogene 1)
- USF3 (upstream transcription factor family member 3)
- USP34 (ubiquitin specific peptidase 34)
- VPS13A (vacuolar protein sorting 13 homolog A)
- VPS13B (vacuolar protein sorting 13 homolog B)
- VPS13C (vacuolar protein sorting 13 homolog C)
- VPS13D (vacuolar protein sorting 13 homolog D)
- WDPCP (WD repeat containing planar cell polarity effector)
- XRN1 (5'-3' exoribonuclease 1)
- ZFC3H1 (zinc finger C3H1-type containing)
- ZNF292 (zinc finger protein 292)
- ZNF471 (zinc finger protein 471)
- ZNF621 (zinc finger protein 621)
